synapse assembly
Xenopus tropicalis, Gene Ontology annotations

The aggregation, arrangement and bonding together of a set of components to form a synapse. This process ends when the synapse is mature (functional).

Identifier: GO:0007416
Synonyms: synapse biogenesis; synaptogenesis
Parent terms: is a cell junction assembly; is a synapse organization; part of nervous system development
Child terms with annotated genes: synapse assembly involved in innervation (1); presynapse assembly (4); postsynapse assembly (4); excitatory synapse assembly (4); inhibitory synapse assembly (8)
Aspect: biological process
Evidence codes: IBA biological aspect of ancestor; IEA electronic annotation; ISS sequence or structural similarity

Genes annotated directly (1):
- flrt3 (fibronectin leucine rich transmembrane protein 3): acts upstream of or within, ISS

Genes annotated directly: acts upstream of or within, IEA (4):
- nlgn4x (neuroligin 4 X-linked)
- nlgn2 (neuroligin 2)
- nlgn3 (neuroligin 3)
- nlgn1 (neuroligin 1)

Genes annotated directly: involved in, IBA (15):
- plxnb3 (plexin B3)
- cdh2 (cadherin 2)
- plxnd1 (plexin D1)
- plxna2 (plexin A2)
- vsig10l2 (V-set and immunoglobulin domain containing 10 like 2)
- vsig10 (V-set and immunoglobulin domain containing 10)
- plxna1 (plexin A1)
- plxna4 (plexin A4)
- dscam (Down syndrome cell adhesion molecule)
- adgrl3 (adhesion G protein-coupled receptor L3)
- plxnc1 (plexin C1)
- plxnb2 (plexin B2)
- kirrel3 (kirre like nephrin family adhesion molecule 3)
- zdhhc2 (zinc finger DHHC-type containing 2)
- plxnb1 (plexin B1)

Further genes annotated to more specific terms (16):
lgi2, nrxn1, lrrc4, fbxo45, nrxn2, gabra3, pclo, bsn, gabra5, nrxn3, gabrg3, gabra1, pcdh17, gabra2, gabrg2, gabra6
